Organism: Homo sapiens
Source: miEAA, NPInter mature

microRNAs (3):
hsa-miR-296-3p, hsa-miR-409-5p, hsa-miR-655-3p

microRNA set: COX6A1P3
